Disease: familial hemiplegic migraine 2
Species: Caenorhabditis elegans
Database: Alliance of Genome Resources disease annotations
Description: A familial hemiplegic migraine that has material basis in heterozygous mutation in ATP1A2 on 1q23.2.
Identifier: DOID:0111182
Synonyms: Familial Hemiplegic Migraine, Type 2; FHM2; MHP2
Parent terms: is a familial hemiplegic migraine
Evidence codes: IEA electronic annotation

Associated genes (1):
- eat-6 (Sodium/potassium-transporting ATPase subunit alpha): implicated via orthology, IEA based on ATP1A2 (Hsa), Atp1a2 (Mmu)
